Organism: Schizosaccharomyces pombe
Source: PomBase single-locus phenotype annotations

Genes whose perturbation gives this phenotype (11):
- cyc3 (cytochrome c heme lyase): cyc3delta (deletion, microscopy) PMID:33400299
- rip1 (ubiquinol--cytochrome-c reductase catalytic subunit Rip1): rip1delta (deletion, microscopy) PMID:33400299
- qcr2 (ubiquinol-cytochrome-c reductase complex core protein Qcr2): qcr2delta (deletion, microscopy) PMID:33400299
- qcr6 (ubiquinol-cytochrome-c reductase complex subunit 8): qcr6delta (deletion, microscopy) PMID:33400299
- qcr9 (ubiquinol--cytochrome-c reductase subunit 9): qcr9delta (deletion, microscopy) PMID:33400299
- sco1 (copper chaperone Sco1): sco1delta (deletion, microscopy) PMID:33400299
- coa5 (cytochrome c oxidase assembly protein Coa5): coa5delta (deletion, microscopy) PMID:33400299
- cox19 (Cu chaperone): cox19delta (deletion, microscopy) PMID:33400299
- cox8 (cytochrome c oxidase subunit VIII): cox8delta (deletion, microscopy) PMID:33400299
- cox4 (cytochrome c oxidase subunit IV): cox4delta (deletion, microscopy) PMID:33400299
- cox6 (cytochrome c oxidase subunit VI): cox6delta (deletion, microscopy) PMID:33400299

Phenotype: delayed onset of protein export from nucleus
A transport phenotype observed in the vegetative growth phase of the life cycle in which the export of protein from the nucleus begins later than normal. Export of all proteins or a specific protein may be affected.
Identifier: FYPO:0007618
Synonyms: delayed onset of protein export from nucleus during vegetative growth; delayed protein export from nucleus
Parent terms: is a abnormal protein export from nucleus during vegetative growth
